# ZSCAN4 (zinc finger and SCAN domain containing 4)

Organism: Homo sapiens
Source: DoRothEA, low-confidence levels D and E
Confidence scale: A (highest, curated) to E (lowest, predicted from motifs or co-expression)

Confidence E, positive mode of regulation (406):
ABCA9, ACAP3, ACER3, ACVR1, ADAMTS1, ADGRE2, AFF3, AGBL2, AGPAT3, ALDH3B2, ALG9, AMH, AMPD3, AMY2B, ANGPT4, ANK3, ANKRD36B, ANKRD6, AP3M1, ARHGAP21, ARHGAP9, ASB13, ASB3, ATP1B4, ATP2B1,
ATP6V0A1, ATP8A2, ATP8B2, AVPR2, AXL, BAZ2B, BCL7A, BLZF1, BRSK2, BSG, C1QTNF9B, C21orf58, C2CD2, C3orf18, CAMSAP3, CAPN12, CASP7, CASZ1, CBLN3, CCDC150, CCDC174, CCN5, CCNG2, CD1B, CD300A,
CD5, CDH4, CDH6, CDK5RAP1, CDKN1A, CEP95, CFAP68, CGREF1, CHD2, CHRM1, CHRM5, CISH, CLRN3, CNPY1, CNTN1, COL5A2, COL5A3, COLGALT2, COXFA4L2, CRACR2A, CROCC, CSAD, CSF1, CSF2RA, CSF2RB,
CSGALNACT1, CUX1, CYP27C1, CYP2D6, DDC, DEFB127, DGCR8, DGKZ, DHRS3, DIAPH1, DKC1, DLK1, DLK2, DNAH3, DNAJB12, DNAJC10, DNAJC14, DNMT3B, DOCK4, DOK3, DPF1, DRC11, DST, EBF1, ECE2,
EEF1G, ELL3, ELN, EMSY, ENTREP3, EP400, EPHA8, EPSTI1, FABP1, FAM107A, FAM135A, FAM167A, FAM177B, FAM216B, FAM228B, FAR2, FBXO3, FBXW7, FCGBP, FDXACB1, FGD3, FGR, FHL1, FILIP1, FOXB1,
FOXP1, FOXS1, FREM1, FSAF1, FUCA1, FZD2, GABRR3, GATB, GIGYF2, GINM1, GLP2R, GOLGA6A, GOLGA6B, GOLGA6C, GOLGA6D, GOLGA8H, GOLGA8J, GOLGA8M, GOLGA8N, GPM6A, GPR183, GPR26, GPR35, GRIA1, GRM2,
GSTM3, GULP1, HAL, HAS2, HCRT, HCRTR1, HEPH, HIBADH, HIVEP1, HMCN1, HMGN5, HOXC5, HPCA, HPS4, HSPB3, IKBKG, IKZF1, IL11RA, IL17RE, IL19, IL1R2, INKA2, INPP4B, INPPL1, INSRR,
ITGAM, JCAD, KCNE1, KCNK10, KCNS2, KCTD15, KHNYN, KIDINS220, KIRREL1, KLF8, KLHL21, KMT2C, KRT84, KRTAP5-2, LACTB, LDB1, LGR6, LHX6, LIMK2, LMO3, LMTK3, LRRC4C, LRRN3, MAB21L3, MACO1,
MAGEF1, MAP7D2, MAP7D3, MATK, MAX, MBNL2, MBNL3, MED30, MGRN1, MICA, MMEL1, MPRIP, MTA1, MYH7B, MYOC, MYOM2, MYOM3, MYSM1, NACC2, NDNF, NDRG2, NDUFB5, NEB, NEK10, NEK11,
NEK3, NFIX, NGFR, NHS, NLGN4X, NLGN4Y, NME7, NOX5, NPHP4, NR3C1, NRN1, NT5DC2, NTRK2, NTS, OBSCN, OCA2, ODR4, ONECUT1, OXR1, PAIP2, PALLD, PANK1, PAX6, PCDHA13, PCDHAC2,
PCNX2, PEX5L, PFN4, PHACTR1, PHF21B, PHIP, PINX1, PITPNA, PKHD1L1, PKMYT1, PLCXD2, PLEKHF2, PLIN2, PLPPR1, PLSCR2, POC5, POLR2B, POSTN, PP2D1, PPFIBP1, PPP1CA, PPP1R9A, PPP2R2A, PPP2R2B, PPP2R2D,
PRKAG3, PRKCB, PRKCQ, PRLH, PRRC2B, PSIP1, PSMD11, RAB40B, RAB7B, RAD51D, RALYL, RASGRF1, RBBP4, RBFOX3, RBM26, RGS14, RHCE, RLN2, RNF144A, RPAP1, RRAGD, RTN1, RTN4RL2, RUFY3, SACK1C,
SAXO5, SBF1, SCN5A, SCN9A, SCRN1, SEC23B, SEMA4D, SERF2, SERPINE1, SERPINE2, SETBP1, SFI1, SGIP1, SGK2, SH3RF2, SHANK1, SHROOM2, SIAH3, SLA, SLC22A8, SLC25A37, SLC2A2, SLC67A1, SLC6A14, SLC7A11,
SLC7A2, SLFN12, SMARCAL1, SNRNP27, SNTG1, SNX25, SORBS2, SOX7, SP3, SP5, SPAG17, SPIN4, SPX, STAT3, STT3A, SULT1A1, SYP, TAAR9, TBC1D14, TBC1D23, TBX3, TENM3, TFAP2A, TFDP1, TGM2,
THADA, THAP4, THRA, TKT, TM9SF2, TMC8, TMEM202, TMEM204, TMEM260, TPPP2, TPR, TPRG1, TPST2, TRAF3IP3, TREM2, TRIM21, TRPM3, TRPM7, TSHZ1, TSKU, TSLIG1, TSN, UBA1, UBAC2, UBE2G2,
UBE2Q2, UNC5CL, USP8, VANGL1, VCX3A, VSIG8, VSIR, WDFY1, WFS1, WHRN, XKR9, ZAP70, ZBTB4, ZDHHC14, ZFY, ZNF20, ZNF292, ZNF320, ZNF331, ZNF513, ZNF532, ZNF536, ZNF546, ZNF558, ZNF587,
ZNF587B, ZNF688, ZNF727, ZNF740, ZNF780A, ZNF780B
